Phenotype: Rib gap
Species: Homo sapiens
Database: Human Phenotype Ontology gene annotations
Description: Radiolucent focal defect of a rib shaft.
Identifier: HP:0030280
Parent terms: is a Abnormal rib morphology
Child terms with annotated genes: Posterior rib gap (2)

Genes with this phenotype in their diseases (1):
- SNRPB (small nuclear ribonucleoprotein polypeptides B and B1): cerebrocostomandibular syndrome (OMIM:117650)

Further genes annotated to more specific terms (1):
COG1
